Organism: Caenorhabditis elegans
Source: WormEnrichr library GO Molecular Function AutoRIF
Set type: genes linked to the term through PubMed papers that mention both

Genes (16):
age-1, arf-6, daf-16, daf-2, ehbp-1, gon-2, gsnl-1, gtl-1, pbo-4, pfn-1, pfn-2, pfn-3, rab-10, rab-35, rme-1, sdpn-1

Gene set: phosphatidylinositol-4,5-bisphosphate binding (GO:0005546)
